Organism: Arabidopsis thaliana
Source: AGRIS AtRegNet

Confirmed direct targets, PMID 25533953 (1):
MYB46

Transcription factor: ABF1 (AT1G49720)
